GTF2I (general transcription factor IIi)
Homo sapiens, ChEA3 tissue library, lymphatic

Content: genes co-expressed with the factor in samples of this tissue

Co-expressed genes (300):
SALL2, USP49, STX6, CCDC144NL, NOP14, TRMT44, ZMYM4, HNRNPU, ACBD3, ASXL3, IQCH, RBM12B, ANKRD18A, TPTEP1, PRSS8, RP3-454G6.2, RAD50, ANOS1, RP11-467J12.4, RCC2, NEFL, ODAD1, KCNJ4, SCG3, TULP4,
TMPO, INTS3, RIC1, SCN3A, XKR7, NOS2P3, IGSF5, WASHC2C, THAP9, KIF27, ZNF605, TBC1D26, CHRNB2, TAF1, RP11-12A20.6, AC018804.6, DUOX1, NREP, KDM4A, EYA4, ANKEF1, RP11-252A24.2, CSNK2A1, ZKSCAN2, CFAP70,
CTD-2331H12.8, PEX5L, MBLAC1, GREP1, NUMA1, SCN8A, RP11-1023L17.1, ARHGEF38, CERS6, LMO7, ZNF629, TENM4, BMS1P1, RALGPS1, IRF6, NUS1, FOXK2, H3-4, TLN2, WASHC2A, RSU1P2, ODF2, TMEM139, SSPOP, IFT70A,
JRK, FBXW8, ZNF417, DNM1P51, SLC71A3P, C1QTNF3-AMACR, AC008132.13, RPSAP41, DUSP19, FLRT1, ACSM3, ZFTA, ZNF519, LRRC37A3, ZNF22, AMOTL1, TSSK2, CTC-281F24.5, GALNT7, ZNF596, GRIN2A, TENM2, CTNNBIP1, RP11-106M3.2, NBPF3,
AC213203.1, FSTL4, MAPKAPK5, SMURF1, PTGDR2, CLSPN, ZNF154, AC092835.2, BDNF, SPDYE6, PPFIA1, AC243587.1, HMGN2P5, CRAMP1, ZNF137P, MTAP, RP4-614O4.11, GANC, IQSEC3, FDPSP7, OR2A7, CASP8AP2, DEPDC1, SUZ12P1, SPDYE15,
NBPF1, KNOP1, ERCC4, PCBP3, BRI3BP, ATP2A1, LRRC8B, MYOT, RP11-248C1.3, PARG, THUMPD3, DHX57, OVOL1, TMEM260, TET3, TCERG1L, ZNF512, TUBGCP3, ANXA8L1, TARDBP, HMGN2P28, FSIP2, ZNF839, BRD3OS, MANEAL,
RP11-815J4.6, ZNF710, TSNAX-DISC1, WEE2, PTPRVP, UHRF2, RP11-69A21.2, FBXL19, RP11-345P4.6, SPRING1, ZNF529, WRN, IGFL4, ANKFY1, PDPK1, ZC3H6, ZNF891, FLG, SEMA5A, ZNF518A, FAM238B, KDM1A, CSNK1G1, ATXN7L3B, CCDC183,
PAQR5, DET1, LIAT1, PARGP1, NFATC3, RP11-346J10.2, OR5E1P, ZNF813, AC093642.5, ZNF286B, OBI1, ZNF608, PRIM2, ANTXRL, NKAPP1, RP6-24A23.6, IQANK1, SLC35A3, TEX21P, DONSON, UBE2Q2P11, RP1-283E3.4, LCT, MAZ, SIAH1,
MYH7, CICP16, DNAJB13, ARHGAP11B, CACNB2, PGAM2, RP11-508N22.9, R3HDM2, CECR7, MYOM3, CTD-2116N17.1, TET1, IGHV3-35, AC131097.4, LIMD1, CCDC33, FUT4, RP11-192I24.1, GTF2IP20, RP11-611O2.3, IPO9, CDH2, MS4A15, RP11-551L14.8, TUBA1B,
RP11-141C7.5, NDUFS1, NEURL4, TRIM56, RP11-301M17.1, ADAM6, LGALS17A, RP11-204M4.2, OR7E126P, ANOS2P, PIAS2, CHST4, RP11-643G16.4, TRDJ2, RP3-370M22.8, PDXDC1, RP11-206L10.8, RP4-533D7.3, AC006116.20, RP11-645C24.4, AC090958.5, RPL7P42, PPP2R2D, AC007228.8, FAM168A,
MDM2, RP11-145E5.5, CCDC179, KIAA1614, PPP1R9B, LRRC37A17P, CTD-2554C21.2, RP5-1065J22.4, RNASE7, SLCO5A1, CAMSAP1, CTD-2547E10.6, GAN, LRRC77P, RNASE11, RP11-504P24.3, ACSM5P1, DEFB109B, CTD-2313N18.7, PTPRQ, TDRD5, ROCK1, KRTAP5-11, SBF2, FAM238A,
NBPF20, SFTA3, SMG1P6, CT62, RP11-885B4.2, TTC36, FGF11, SYNPO2L, CCNF, GNRHR, CDIPTOSP, CDK2, UBE2Q2P1, BMS1, BCORP1, ANKRD62P1, TDH, ZNF761, FANCC, BAHCC1, TRIM26BP, PGBD4P3, FIGNL2, MED28P7, MCRIP2P1
